BACH1 (BTB domain and CNC homolog 1)
Homo sapiens, TFLink, small-scale evidence

Targets (2):
- HMOX1 (heme oxygenase 1): chromatin immunoprecipitation assay, inferred by curator [GTRD, PAZAR, ReMap, TRRUST]; PMID 29126285, 17942419, 18550526, 17409198, 21982894, 18971253 and 2 more
- MMP1 (matrix metallopeptidase 1): inferred by curator [TRRUST]; PMID 21873975, 29087512
